Gene list: PMC3163259__F1
Species: Homo sapiens
Database: Harmonizome dataset PFOCR Pathway Figure Associations 2024
Description: Wnt/Beta-catenin signalling in the absence and presence of Wnt stimulus (Pathway Figure Optical Character Recognition, )
Study: PMC3163259
Link: https://pfocr.wikipathways.org/figures/PMC3163259__F1.html
Set type: pathway
Association: protein-pathway associations extracted from figures in published literature
Measurement: association by literature curation

Genes (8):
- CTNNB1 (catenin beta 1)
- DKK2 (dickkopf Wnt signaling pathway inhibitor 2)
- DKK3 (dickkopf Wnt signaling pathway inhibitor 3)
- GSK3B (glycogen synthase kinase 3 beta)
- DKK4 (dickkopf Wnt signaling pathway inhibitor 4)
- PRICKLE1 (prickle planar cell polarity protein 1)
- NLK (nemo like kinase)
- DKK1 (dickkopf Wnt signaling pathway inhibitor 1)
